Gene group: Inwardly rectifying potassium channel subunits (IRK)
Species: Drosophila melanogaster
Database: FlyBase gene groups
Identifier: FBgg0000509
Parent terms: subgroup of Potassium channel subunits (KCN)

Members (3):
- Irk1 (Inwardly rectifying potassium channel 1)
- Irk2 (Inwardly rectifying potassium channel 2)
- Irk3 (Inwardly rectifying potassium channel 3)
